semi-lunar valve development
Rattus norvegicus, Gene Ontology annotations

The process whose specific outcome is the progression of a semi-lunar valve over time, from its formation to the mature structure.

Identifier: GO:1905314
Synonyms: semilunar valve development; semilunar valves development
Parent terms: is a heart valve development
Child terms with annotated genes: aortic valve development (53); pulmonary valve development (24)
Aspect: biological process
Evidence codes: ISO sequence orthology

Genes annotated directly (2):
- Bmpr2 (bone morphogenetic protein receptor type 2): involved in, ISO
- Nfatc1 (nuclear factor of activated T-cells 1): involved in, ISO

Further genes annotated to more specific terms (57):
- Adamts19 (ADAM metallopeptidase with thrombospondin type 1 motif, 19)
- Adamts5 (ADAM metallopeptidase with thrombospondin type 1 motif, 5)
- Axin2 (axin 2)
- Bmp2 (bone morphogenetic protein 2)
- Bmp4 (bone morphogenetic protein 4)
- Cdh11 (cadherin 11)
- Dll4 (delta like canonical Notch ligand 4)
- Efna1 (ephrin A1)
- Eln (elastin)
- Emilin1 (elastin microfibril interfacer 1)
- Gata3 (GATA binding protein 3)
- Gata4 (GATA binding protein 4)
- Gata5 (GATA binding protein 5)
- Gja5 (gap junction protein, alpha 5)
- Hey1 (hes-related family bHLH transcription factor with YRPW motif 1)
- Hey2 (hes-related family bHLH transcription factor with YRPW motif 2)
- Heyl (hes-related family bHLH transcription factor with YRPW motif-like)
- Jag1 (jagged canonical Notch ligand 1)
- Nos3 (nitric oxide synthase 3)
- Notch1 (notch receptor 1)
- Notch2 (notch receptor 2)
- Pcdha1 (protocadherin alpha 1)
- Pcdha10 (protocadherin alpha 10)
- Pcdha11 (protocadherin alpha 11)
- Pcdha12 (protocadherin alpha 12)
- Pcdha13 (protocadherin alpha 13)
- Pcdha2 (protocadherin alpha 2)
- Pcdha3 (protocadherin alpha 3)
- Pcdha4 (protocadherin alpha 4)
- Pcdha5 (protocadherin alpha 5)
- Pcdha6 (protocadherin alpha 6)
- Pcdha7 (protocadherin alpha 7)
- Pcdha8 (protocadherin alpha 8)
- Pcdha9 (protocadherin alpha 9)
- Pcdhac1 (protocadherin alpha subfamily C, 1)
- Pcdhac2 (protocadherin alpha subfamily C, 2)
- Rb1 (RB transcriptional corepressor 1)
- Rbpj (recombination signal binding protein for immunoglobulin kappa J region)
- Rhoa (ras homolog family member A)
- Robo1 (roundabout guidance receptor 1)
- Robo2 (roundabout guidance receptor 2)
- Rock1 (Rho-associated coiled-coil containing protein kinase 1)
- Rock2 (Rho-associated coiled-coil containing protein kinase 2)
- Slit2 (slit guidance ligand 2)
- Slit3 (slit guidance ligand 3)
- Smad2 (SMAD family member 2)
- Smad6 (SMAD family member 6)
- Sox9 (SRY-box transcription factor 9)
- Stra6 (signaling receptor and transporter of retinol STRA6)
- Tbx20 (T-box transcription factor 20)
- Tgfb1 (transforming growth factor, beta 1)
- Tgfb2 (transforming growth factor, beta 2)
- Tgfbr2 (transforming growth factor, beta receptor 2)
- Tie1 (tyrosine kinase with immunoglobulin-like and EGF-like domains 1)
- Tnfrsf1a (TNF receptor superfamily member 1A)
- Tnfrsf1b (TNF receptor superfamily member 1B)
- Twist1 (twist family bHLH transcription factor 1)
